aromatic-L-amino-acid decarboxylase activity
Arabidopsis thaliana, Gene Ontology annotations

Catalysis of the reaction: L-amino acid + H+ = R-H + CO2.

Identifier: GO:0004058
Parent terms: is a carboxy-lyase activity
Aspect: molecular function
Evidence codes: IDA direct assay

Genes annotated directly (1):
- TYRDC (L-tyrosine decarboxylase): enables, IDA PMID:19450582
